Organism: Macaca mulatta
Source: Gene Ontology annotations
Aspect: biological process
Evidence codes: IEA electronic annotation

Genes annotated directly (3):
- MIMS2 (mitochondrial inner membrane scaffold 2): involved in, IEA
- ABCB7 (ATP binding cassette subfamily B member 7): involved in, IEA
- SLC6A9 (solute carrier family 6 member 9): involved in, IEA

GO term: positive regulation of heme biosynthetic process
Any process that activates or increases the frequency, rate or extent of the chemical reactions and pathways resulting in the formation of heme.
Identifier: GO:0070455
Synonyms: positive regulation of haem biosynthetic process; positive regulation of heme anabolism; positive regulation of heme biosynthesis; positive regulation of heme formation; positive regulation of heme synthesis; up regulation of heme biosynthetic process
Parent terms: is a regulation of heme biosynthetic process; is a positive regulation of tetrapyrrole biosynthetic process
Regulates: positively regulates heme biosynthetic process
